Organism: Homo sapiens
Source: HGNC gene groups

Members (10):
SPINK7, SPINK6, SPINK4, SPINK13, SPINK8, SPINK2, SPINK1, SPINK9, SPINK14, SPINK5

Gene group: Serine peptidase inhibitors, Kazal type (SPINK)
Identifier: HGNC group 740
